Metallosphaera cuprina Ar-4: curated Gene Ontology annotations
Source: UniProt-GOA
Evidence codes: EXP inferred from experiment

cytoplasm (cellular component, GO:0005737)
- Mcup_1453 (DNA-binding protein 7): located in, EXP PMID:27853299
